GO term: endomembrane system
Species: Mus musculus
Database: Gene Ontology annotations
Description: A collection of membranous structures involved in transport within the cell. The main components of the endomembrane system are endoplasmic reticulum, Golgi bodies, vesicles, cell membrane and nuclear envelope. Members of the endomembrane system pass materials through each other or though the use of vesicles.
Identifier: GO:0012505
Parent terms: is a cellular anatomical structure
Child terms with annotated genes: nuclear envelope (553); endosome (1085); endoplasmic reticulum (2084); Golgi apparatus (1604); clathrin-coated pit (72); transport vesicle (472); secretory granule (577); retromer complex (21); nuclear outer membrane-endoplasmic reticulum membrane network (1289); spine apparatus (9); omegasome (9)
Aspect: cellular component
Further genes annotated only to more specific terms: 4465
Evidence codes: EXP inferred from experiment; IBA biological aspect of ancestor; IDA direct assay; IEA electronic annotation; ISO sequence orthology; ISS sequence or structural similarity

Genes annotated directly (24):
- Cdan1 (codanin 1): located in, IDA PMID:21364188; ISO
- Arf1 (ARF GTPase 1): located in, IDA PMID:14728599
- Atp8a1 (ATPase phospholipid transporting 8A1): located in, EXP PMID:30674456; IEA
- Stx12 (syntaxin 12): is active in, IBA | located in, ISS; IEA
- Slc11a2 (solute carrier family 11 (proton-coupled divalent metal ion transporters), member 2): located in, IDA PMID:12724326
- Nrbp1 (nuclear receptor binding protein 1): is active in, IBA | located in, EXP PMID:12176995; IEA; ISO; ISO PMID:11956649
- Slc22a3 (solute carrier family 22 (organic cation transporter), member 3): located in, IDA PMID:27659446; IEA; ISO
- Taar1 (trace amine-associated receptor 1): is active in, IEA; ISO | located in, ISS; IEA; ISO
- Gdpd5 (glycerophosphodiester phosphodiesterase domain containing 5): located in, EXP PMID:17275818; EXP PMID:18667693
- Camk1g (calcium/calmodulin-dependent protein kinase I gamma): located in, IDA PMID:12637513
- Nbea (neurobeachin): located in, IDA PMID:11102458; IEA
- Rheb (Ras homolog enriched in brain): is active in, IDA PMID:16631613; IEA; ISO | located in, IEA
- Sec23b (SEC23 homolog B, COPII coat complex component): located in, ISO; IEA
- Trpc2 (transient receptor potential cation channel, subfamily C, member 2): located in, IDA PMID:10998353
- Mtmr7 (myotubularin related protein 7): located in, EXP PMID:12890864; IEA
- Drd1 (dopamine receptor D1): located in, IDA PMID:24550737
- Sptbn1 (spectrin beta, non-erythrocytic 1): located in, EXP PMID:15262991; IEA
- Map1lc3b (microtubule-associated protein 1 light chain 3 beta): located in, EXP PMID:12207896; IEA; ISO
- Map1lc3a (microtubule-associated protein 1 light chain 3 alpha): located in, EXP PMID:14530254; IEA; ISO
- Atf6b (activating transcription factor 6 beta): located in, ISS
- Slc2a4 (solute carrier family 2 (facilitated glucose transporter), member 4): is active in, IBA | located in, IDA PMID:21907143; EXP PMID:26240143; EXP PMID:26629404; IEA; 1 more
- Itsn1 (intersectin 1 (SH3 domain protein 1A)): located in, EXP PMID:16914641; IEA; ISO
- Trarg1 (trafficking regulator of GLUT4 (SLC2A4) 1): located in, EXP PMID:26240143; EXP PMID:26629404; IEA; ISO
- Slc50a1 (solute carrier family 50 (sugar transporter), member 1): located in, ISO; IEA

Genes annotated directly: located in, IEA (144):
- Yipf1 (Yip1 domain family, member 1)
- Lman1l (lectin, mannose-binding 1 like)
- Fndc3b (fibronectin type III domain containing 3B)
- Notch1 (notch 1)
- Clcn5 (chloride channel, voltage-sensitive 5)
- Pef1 (penta-EF hand domain containing 1)
- Atp8b5 (ATPase, class I, type 8B, member 5)
- Dock9 (dedicator of cytokinesis 9)
- Ndfip2 (Nedd4 family interacting protein 2)
- Atp11b (ATPase, class VI, type 11B)
- Hip1 (huntingtin interacting protein 1)
- Ubiad1 (UbiA prenyltransferase domain containing 1)
- Tm7sf2 (transmembrane 7 superfamily member 2)
- Ica1 (islet cell autoantigen 1)
- Abca14 (ATP-binding cassette, sub-family A member 14)
- Atp10b (ATPase, class V, type 10B)
- Rab26 (RAB26, member RAS oncogene family)
- Rab27a (RAB27A, member RAS oncogene family)
- Yipf4 (Yip1 domain family, member 4)
- Dock2 (dedicator of cyto-kinesis 2)
- Cltc (clathrin heavy chain)
- Rap2b (RAP2B, member of RAS oncogene family)
- Sec22b (SEC22 homolog B, vesicle trafficking protein)
- Cdc42ep5 (CDC42 effector protein 5)
- Zfyve27 (zinc finger, FYVE domain containing 27)
- Golt1b (golgi transport 1B)
- Rab27b (RAB27B, member RAS oncogene family)
- Jmy (junction-mediating and regulatory protein)
- Jak1 (Janus kinase 1)
- Cnmd (chondromodulin)
- Cdc42ep3 (CDC42 effector protein 3)
- Pi4kb (phosphatidylinositol 4-kinase beta)
- Yipf2 (Yip1 domain family, member 2)
- Rab15 (RAB15, member RAS oncogene family)
- Ppp1r14c (protein phosphatase 1, regulatory inhibitor subunit 14C)
- Pard3b (par-3 family cell polarity regulator beta)
- Aspscr1 (ASPSCR1 tether for SLC2A4, UBX domain containing)
- Syt7 (synaptotagmin VII)
- Fibp (fibroblast growth factor (acidic) intracellular binding protein)
- Pard3 (par-3 family cell polarity regulator)
- Tor1aip2 (torsin A interacting protein 2)
- Nherf1 (NHERF family PDZ scaffold protein 1)
- Rab44 (RAB44, member RAS oncogene family)
- Chmp6 (charged multivesicular body protein 6)
- Vma22 (vacuolar ATPase assembly factor VMA22)
- Ergic3 (ERGIC and golgi 3)
- Rhod (ras homolog family member D)
- Yipf7 (Yip1 domain family, member 7)
- Jak3 (Janus kinase 3)
- Dysf (dysferlin)
- Tor1a (torsin family 1, member A (torsin A))
- Atp8b4 (ATPase, class I, type 8B, member 4)
- Pals1 (protein associated with LIN7 1, MAGUK family member)
- Lman1 (lectin, mannose-binding, 1)
- Igf2r (insulin-like growth factor 2 receptor)
- Atp6ap1 (ATPase, H+ transporting, lysosomal accessory protein 1)
- Golt1a (golgi transport 1A)
- Atr (ataxia telangiectasia and Rad3 related)
- Faf1 (Fas-associated factor 1)
- Atp9a (ATPase, class II, type 9A)
- Atp10a (ATPase, class V, type 10A)
- Sytl1 (synaptotagmin-like 1)
- Cdc42ep4 (CDC42 effector protein 4)
- Gkn1 (gastrokine 1)
- Mppe1 (metallophosphoesterase 1)
- Il3ra (interleukin 3 receptor, alpha chain)
- Vps18 (VPS18 CORVET/HOPS core subunit)
- Jak2 (Janus kinase 2)
- Pcsk5 (proprotein convertase subtilisin/kexin type 5)
- Ap1b1 (adaptor protein complex AP-1, beta 1 subunit)
- App (amyloid beta precursor protein)
- Rab13 (RAB13, member RAS oncogene family)
- Rab8a (RAB8A, member RAS oncogene family)
- Nos1 (nitric oxide synthase 1, neuronal)
- Ergic1 (endoplasmic reticulum-golgi intermediate compartment 1)
- Snap47 (synaptosomal-associated protein, 47)
- Gm266 (predicted gene 266)
- Ap4s1 (adaptor-related protein complex AP-4, sigma 1)
- Creg2 (cellular repressor of E1A-stimulated genes 2)
- Sft2d2 (SFT2 domain containing 2)
- Pld1 (phospholipase D1)
- Pitpnm3 (PITPNM family member 3)
- Abca3 (ATP-binding cassette, sub-family A member 3)
- Sytl3 (synaptotagmin-like 3)
- Ankrd27 (ankyrin repeat domain 27)
- Rhbdf2 (rhomboid 5 homolog 2)
- Osbpl5 (oxysterol binding protein-like 5)
- Atp8b2 (ATPase, class I, type 8B, member 2)
- Sft2d3 (SFT2 domain containing 3)
- Vps39 (VPS39 HOPS complex subunit)
- Ncstn (nicastrin)
- Hip1r (huntingtin interacting protein 1 related)
- Pip5k1b (phosphatidylinositol-4-phosphate 5-kinase, type 1 beta)
- Cpe (carboxypeptidase E)
- Aven (apoptosis, caspase activation inhibitor)
- Calr (calreticulin)
- P2rx7 (purinergic receptor P2X, ligand-gated ion channel, 7)
- Nucb1 (nucleobindin 1)
- Usp32 (ubiquitin specific peptidase 32)
- Tgfbrap1 (transforming growth factor, beta receptor associated protein 1)
- Mmgt1 (membrane magnesium transporter 1)
- Nherf2 (NHERF family PDZ scaffold protein 2)
- Dmtn (dematin actin binding protein)
- Lnpep (leucyl/cystinyl aminopeptidase)
- Abca15 (ATP-binding cassette, sub-family A member 15)
- Rhbdf1 (rhomboid 5 homolog 1)
- Adam15 (ADAM metallopeptidase domain 15)
- Rhof (ras homolog family member F (in filopodia))
- Rab10 (RAB10, member RAS oncogene family)
- Kcnq1 (potassium voltage-gated channel, subfamily Q, member 1)
- Tor1b (torsin family 1, member B)
- Laptm4a (lysosomal-associated protein transmembrane 4A)
- Atp8b3 (ATPase, class I, type 8B, member 3)
- Sft2d1 (SFT2 domain containing 1)
- Slc37a4 (solute carrier family 37 (glucose-6-phosphate transporter), member 4)
- Ica1l (islet cell autoantigen 1-like)
- Vti1b (vesicle transport through interaction with t-SNAREs 1B)
- Cdc42ep1 (CDC42 effector protein 1)
- Clint1 (clathrin interactor 1)
- Sipa1 (signal-induced proliferation associated gene 1)
- Pigr (polymeric immunoglobulin receptor)
- Fndc3a (fibronectin type III domain containing 3A)
- Atp9b (ATPase, class II, type 9B)
- Creg1 (cellular repressor of E1A-stimulated genes 1)
- Tmem116 (transmembrane protein 116)
- Cdc42ep2 (CDC42 effector protein 2)
- Vamp5 (vesicle-associated membrane protein 5)
- Vamp7 (vesicle-associated membrane protein 7)
- Vti1a (vesicle transport through interaction with t-SNAREs 1A)
- Rab8b (RAB8B, member RAS oncogene family)
- Rab40b (Rab40B, member RAS oncogene family)
- Tor4a (torsin family 4, member A)
- Ergic2 (ERGIC and golgi 2)
- Yipf5 (Yip1 domain family, member 5)
- Vamp9 (vesicle-associated membrane protein 9)
- M6pr (mannose-6-phosphate receptor, cation dependent)
- Ndfip1 (Nedd4 family interacting protein 1)
- Atp6ap1l (ATPase, H+ transporting, lysosomal accessory protein 1-like)
- Nucb2 (nucleobindin 2)
- Mmgt2 (membrane magnesium transporter 2)
- Rab12 (RAB12, member RAS oncogene family)
- Ap2b1 (adaptor-related protein complex 2, beta 1 subunit)
- Abca17 (ATP-binding cassette, sub-family A member 17)
- Rab40c (Rab40C, member RAS oncogene family)

Genes annotated directly: is active in, IBA (77):
Lclat1, Rab1a, Rab29, Rabl2, Agpat4, Vmp1, Poglut2, Stx6, Tmcc2, Pld4, Rab24, Dnajc1, Rab19, Rab5a, Rab38, Rab31, Cyb5d2, Rabl3, Bpnt2, Rab5c, Cdk5rap3, Stx8, Stx19, Pgrmc1, Agpat3,
Rab32, Rab43, Pld3, Agpat5, Rab21, Chid1, Ift22, Stx4a, Stx11, Stx3, Rab20, Rab6a, Ssr4, Rab5b, Rnf145, Tmx4, Stx7, Rnf139, Rab23, Rab6b, Clptm1l, Rab14, Stx2, Alg2, Rab28,
Tmcc1, Nrbp2, Vma12, Fkbp8, Mospd2, Stx1b, Tmcc3, Tex28, Tmem230, Stx17, Rab18, Syvn1, Pgrmc2, Tmx1, Wls, Nenf, Rab22a, Rab17, Lpgat1, Stx16, Rab1b, Lrpap1, Poglut3, Poglut1, Stx5a,
Clptm1, Stx1a

Genes annotated directly: located in, ISO (4):
- Cd274 (CD274 antigen)
- Mcf2l (mcf.2 transforming sequence-like)
- Pdcd1lg2 (programmed cell death 1 ligand 2)
- Trpv2 (transient receptor potential cation channel, subfamily V, member 2)

Genes annotated directly: located in, ISS; IEA; ISO (19):
- Rnasek (ribonuclease, RNase K)
- Tmem41b (transmembrane protein 41B)
- Snx18 (sorting nexin 18)
- Slc6a4 (solute carrier family 6 (neurotransmitter transporter, serotonin), member 4)
- Dnm1l (dynamin 1-like)
- Rac3 (Rac family small GTPase 3)
- Slc2a10 (solute carrier family 2 (facilitated glucose transporter), member 10)
- Rnf34 (ring finger protein 34)
- Ccdc25 (coiled-coil domain containing 25)
- Rufy3 (RUN and FYVE domain containing 3)
- Gabarap (gamma-aminobutyric acid receptor associated protein)
- Bik (BCL2-interacting killer)
- Pip5k1c (phosphatidylinositol-4-phosphate 5-kinase, type 1 gamma)
- Lztr1 (leucine-zipper-like transcriptional regulator, 1)
- Chmp1a (charged multivesicular body protein 1A)
- Rnf167 (ring finger protein 167)
- Slc26a9 (solute carrier family 26, member 9)
- Prkcd (protein kinase C, delta)
- Chp1 (calcineurin-like EF hand protein 1)

Genes annotated directly: located in, IEA; ISO (4):
Kras, Slc27a1, Mtor, Lars1

Genes annotated directly: located in, ISS; IEA (7):
Arl6ip1 Grip1 Laptm4b Rhebl1 Rnf128 Slc2a12 Trim23
